scaffold protein binding
Macaca mulatta, Gene Ontology annotations

Binding to a scaffold protein. Scaffold proteins are crucial regulators of many key signaling pathways. Although not strictly defined in function, they are known to interact and/or bind with multiple members of a signaling pathway, tethering them into complexes.

Identifier: GO:0097110
Parent terms: is a protein binding
Aspect: molecular function
Evidence codes: IBA biological aspect of ancestor; IEA electronic annotation; ISS sequence or structural similarity

Genes annotated directly (2):
- LRP4 (LDL receptor related protein 4): enables, ISS
- TCOF1 (treacle ribosome biogenesis factor 1): enables, IBA; IEA

Genes annotated directly: enables, IEA (53):
- DSP (desmoplakin)
- IKBKB (inhibitor of nuclear factor kappa B kinase subunit beta)
- KARS1 (lysyl-tRNA synthetase 1)
- UBTF (upstream binding transcription factor)
- DLL1 (delta like canonical Notch ligand 1)
- STK39 (serine/threonine kinase 39)
- BRAF (B-Raf proto-oncogene, serine/threonine kinase)
- LYN (LYN proto-oncogene, Src family tyrosine kinase)
- NLGN3 (neuroligin 3)
- SYK (spleen associated tyrosine kinase)
- GSK3B (glycogen synthase kinase 3 beta)
- IL6ST (interleukin 6 cytokine family signal transducer)
- FYN (FYN proto-oncogene, Src family tyrosine kinase)
- KCNA5 (potassium voltage-gated channel subfamily A member 5)
- YWHAE (tyrosine 3-monooxygenase/tryptophan 5-monooxygenase activation protein epsilon)
- GJA1 (gap junction protein alpha 1)
- NLGN4X (neuroligin 4 X-linked)
- XRCC6 (X-ray repair cross complementing 6)
- MAP2K2 (mitogen-activated protein kinase kinase 2)
- KCNH2 (potassium voltage-gated channel subfamily H member 2)
- OXSR1 (oxidative stress responsive kinase 1)
- CHUK (component of inhibitor of nuclear factor kappa B kinase complex)
- TREM1 (triggering receptor expressed on myeloid cells 1)
- SHANK3 (SH3 and multiple ankyrin repeat domains 3)
- VIM (vimentin)
- AKAP5 (A-kinase anchoring protein 5)
- CIT (citron rho-interacting serine/threonine kinase)
- MYLK (myosin light chain kinase)
- MAP3K7 (mitogen-activated protein kinase kinase kinase 7)
- CASP8 (caspase 8)
- HSP90AA1 (heat shock protein 90 alpha family class A member 1)
- LOC718942 (keratin, type II cytoskeletal 6A)
- ADCY5 (adenylate cyclase 5)
- NCK2 (NCK adaptor protein 2)
- KCNQ1 (potassium voltage-gated channel subfamily Q member 1)
- CACNA1G (calcium voltage-gated channel subunit alpha1 G)
- TREM2 (triggering receptor expressed on myeloid cells 2)
- CACNA1H (calcium voltage-gated channel subunit alpha1 H)
- CAV2 (caveolin 2)
- SRC (SRC proto-oncogene, non-receptor tyrosine kinase)
- ITPR2 (inositol 1,4,5-trisphosphate receptor type 2)
- DLG4 (discs large MAGUK scaffold protein 4)
- PLCG2 (phospholipase C gamma 2)
- CDC37 (cell division cycle 37, HSP90 cochaperone)
- PDE4D (phosphodiesterase 4D)
- ATG4B (autophagy related 4B cysteine peptidase)
- PSAP (prosaposin)
- PARK7 (Parkinsonism associated deglycase)
- PHF6 (PHD finger protein 6)
- SCN5A (sodium voltage-gated channel alpha subunit 5)
- GRID2 (glutamate ionotropic receptor delta type subunit 2)
- CD163 (CD163 molecule)
- MAP2K1 (mitogen-activated protein kinase kinase 1)
